Organism: Bos taurus
Source: Gene Ontology annotations
Aspect: molecular function
Evidence codes: EXP inferred from experiment; IBA biological aspect of ancestor; IEA electronic annotation

Genes annotated directly (2):
- AANAT: enables, EXP PMID:10036306; IEA; IBA
- LOC112442710: enables, IEA

GO term: aralkylamine N-acetyltransferase activity
Catalysis of the reaction: a 2-arylethylamine + acetyl-CoA = an N-acetyl-2-arylethylamine + CoA + H+.
Identifier: GO:0004059
Parent terms: is a N-acetyltransferase activity
